increased copper level
Mus musculus, Mouse Genome Informatics, Mammalian Phenotype annotations of single-gene genotypes

increase in the concentration in the body of the metallic element atom that has formula Cu, and normally occurs as a cofactor for a number of proteins including amine oxidases and chaperone proteins

Identifier: MP:0014539
Synonyms: elevated copper level
Parent terms: is a abnormal copper level
Child terms with annotated genes: increased liver copper level (3); increased kidney copper level (3); increased intestine copper level (1); increased brain copper level (3)

Genes whose perturbation gives this phenotype (2):
- Slc31a2 (solute carrier family 31, member 2): Slc31a2<tm1.1Djt>/Slc31a2<tm1.1Djt> PMID:24167251
- Atp7a (ATPase, copper transporting, alpha polypeptide): Atp7a<Mo-Tohm>/Y PMID:16338116

Further genes annotated to more specific terms (3):
Sco2, Steap3, Atp7b
